Gene set: NCI-H1563
Species: Homo sapiens
Database: Harmonizome dataset COSMIC Cell Line Gene CNV Profiles
Description: disease: adenocarcinoma; non-small cell lung cancer (Cell Line Ontology, CLO_0008000)
Set type: cell line
Association: gene-cell line associations by copy number variation of gene across cell lines
Measurement: copy number variation by microarray

High copy number (12):
IRX1 ADAMTS16 ANKRD33B ROPN1L-AS1 DAP ATPSCKMT MARCHF6 CMBL CCT5 ROPN1L LOC285692 CTNND2

Low copy number (3):
CFHR3 CFHR1 IFNE
